# craniofacial-deafness-hand syndrome

Organism: Caenorhabditis elegans
Source: Alliance of Genome Resources disease annotations
Evidence codes: IEA electronic annotation

A syndrome characterized by a flat facial profile, hypertelorism, a hypoplastic nose with slitlike nares, and sensorineural hearing loss that has material basis in heterozygous mutation in the PAX3 gene on chromosome 2q36.1.

Associated genes (1):
- pax-3 (Paired box protein 3 homolog): implicated via orthology, IEA based on PAX3 (Hsa)

Identifier: DOID:0111336
Synonyms: CDHS; Sommer-Young-Wee-Frye syndrome
Parent terms: is a autosomal dominant disease; is a sensorineural hearing loss; is a syndrome; is a Multiple Abnormalities; is a Craniofacial Abnormalities
